# neuronal cell body membrane

Organism: Bos taurus
Source: Gene Ontology annotations
Aspect: cellular component
Evidence codes: IBA biological aspect of ancestor; IEA electronic annotation; ISS sequence or structural similarity

The plasma membrane of a neuron cell body - excludes the plasma membrane of cell projections such as axons and dendrites.

Genes annotated directly (9):
- KCNB1 (potassium voltage-gated channel subfamily B member 1): is active in, IBA | located in, IEA
- DAB2IP (DAB2 interacting protein): located in, IEA
- KCNC1 (potassium voltage-gated channel subfamily C member 1): is active in, IBA | located in, IEA
- CADM2 (cell adhesion molecule 2): is active in, IBA
- FLRT1 (fibronectin leucine rich transmembrane protein 1): located in, IEA
- SLC6A2 (solute carrier family 6 member 2): is active in, IBA
- SLC4A8 (solute carrier family 4 member 8): located in, IEA
- KCNC3 (potassium voltage-gated channel subfamily C member 3): is active in, IBA
- KCNB2 (potassium voltage-gated channel subfamily B member 2): located in, ISS

Identifier: GO:0032809
Synonyms: neuron cell body membrane; neuronal cell soma membrane
Parent terms: is a cell body membrane; part of neuronal cell body
